increased level of iron transport gene mRNA during vegetative growth
Schizosaccharomyces pombe, PomBase single-locus phenotype annotations

A cell phenotype observed in the vegetative growth phase of the life cycle in which the amount of one or more iron transport RNAs measured in a cell is higher than normal (i.e. higher than observed in wild-type cells). Iron transport RNAs are transcribed from genes whose products are involved in iron transport.

Identifier: FYPO:0002742
Synonyms: increased level of iron transport gene RNA during vegetative growth; increased level of iron transport gene transcripts during vegetative growth
Parent terms: is a increased level of transport gene mRNA during vegetative growth

Genes whose perturbation gives this phenotype (4):
- snf22 (SWI/SNF ATP-dependent chromatin remodeler Snf22): snf22delta (deletion, transcript expression level) PMID:18622392
- tsc1 (Rheb GAP, hamartin Tsc1): tsc1delta (deletion, transcript expression level) PMID:14718525
- tsc2 (Rheb GAP, tuberin Tsc2): tsc2delta (deletion, transcript expression level) PMID:14718525
- snf5 (SWI/SNF complex subunit Snf5): snf5delta (deletion, transcript expression level) PMID:18622392
